Gene list: PMC7934853-jciinsight-6-141851-s210.xlsx-Beta3-Unnamed 0 BHLHE22
Species: Homo sapiens
Database: Enrichr library Rummagene transcription factors
Study: PMC7934853
Set type: gene sets mined from supplementary tables of open-access papers
Resource: https://rummagene.com/

Genes (288):
ABCE1, ABHD12, ACTR10, ADD1, AGO3, AIP, ALAS1, ANTKMT, ARHGEF9, ARID4B, ASPH, ATG10, ATP5IF1, B2M, B9D1, BPTF, BSG, BTF3, BTG2, BUD23, CALCOCO2, CASP6, CCDC12, CCDC137, CCDC186,
CCDC32, CCDC85B, CCNL1, CD2AP, CD55, CD81, CDC5L, CDK11A, CDK11B, CDKN1C, CENPB, CFAP298, CFAP36, CFC1, CFC1B, CFDP1, CHD2, CHID1, CHTOP, CLIC1, CLPTM1L, CLU, CNKSR3, COL27A1, COX16,
COX7C, CPD, CREM, CRYBA2, CSNK2A2, CSTB, CTSA, CUL2, DACH1, DDX50, DEGS1, DHX29, DIDO1, DIS3, DIS3L, DKC1, DNAJA1, DNAJB6, DNAJB9, DNAL1, DRAP1, DST, EEF1A1, EEF1A1P5, EIF1B,
EIF2A, EML4, ENAH, ESF1, ETNK1, EXOSC4, FAM107B, FBXL4, FBXO21, FLNB, FRA10AC1, FUNDC2, G0S2, GABARAPL1, GABARAPL3, GAPDH, GATAD1, GATD3, GCG, GINM1, GNB2, GNG4, GNL3, GOLGB1, GOLT1B,
GPX4, HDDC2, HEATR5B, HEXA, HIF1A, HM13, HMGN2, HSPA5, IARS1, IGFBP3, IK, INSM1, JADE2, KDELR1, LAMTOR1, LONRF2, LRP11, LRRFIP2, MAGED1, MBNL2, MGMT, MICOS10, MLF2, MPHOSPH8, MRPL16,
MSN, MT-ND4, MT1X, MT2A, MTHFD2, MTREX, MYH10, NAA10, NACA, NAPA, NARS1, NDUFA11, NDUFA8, NDUFS6, NEMF, NME3, NMRK1, NPDC1, NPY, NUBP2, NUDT14, OFD1, OSGEP, P2RX4, PAF1,
PAK1IP1, PAK3, PCSK1, PCSK1N, PCSK2, PDXDC1, PDXDC2P, PEG10, PHF20L1, PHF3, PI4KB, PIAS4, PLXNA2, POLR2I, POLR2J, POLR2J2, POLR2J3, PPP2R5E, PPP4C, PPP6C, PPP6R2, PPY, PRADC1, PRG4, PRPS1,
PSIP1, PSMA4, PSMB3, PSMC1, PSMC2, PSMD2, PSMD6, PTS, R3HCC1L, RAB30, RAB4B, RAB5A, RABGGTA, RABL6, RAD50, RARS1, RBBP8, RBM17, RBP4, RCAN3, RCN1, REG1A, REG1B, RETREG2, RGS16,
RHEB, RIC3, RIOK1, RNASEH2C, RNH1, RO60, RORC, RPL18A, RPL22L1, RPL27A, RPL7L1, RPLP2, RPS11, RPS14, RPS20, RPS23, RPS27, RPS28, RTL8A, RTL8B, RTL8C, SBNO1, SCAPER, SDHB, SEC14L1,
SERPINA1, SERPINB1, SETX, SF3B6, SHISAL2B, SHOC2, SHTN1, SINHCAF, SLC7A2, SMARCA4, SNAPC1, SPEN, SPINK1, SPP1, SRI, SRP14, SUGP1, SUMO3, SURF6, SYNCRIP, SYNE2, TFG, THUMPD2, TIPIN, TLN1,
TM4SF4, TMEM141, TMEM14A, TMEM179B, TMEM181, TMEM183A, TMEM183BP, TMEM208, TMEM37, TMEM80, TNFRSF12A, TNRC6B, TPM1, TSG101, TSLIG3A, TTC17, TTC3, TXN, UBE2K, UBR4, UCHL5, UPF2, UQCC5, USP11, VCL,
VEGFA, VKORC1, VMP1, VTI1B, WASF2, WBP11, XBP1, ZFAND6, ZMYND8, ZNF146, ZNF462, ZNF639, ZZEF1
